Gene set: GALR2
Species: Homo sapiens
Database: Harmonizome dataset Pathway Commons Protein-Protein Interactions
Description: galanin receptor 2. Galanin is an important neuromodulator present in the brain, gastrointestinal system, and hypothalamopituitary axis. It is a 30-amino acid non-C-terminally amidated peptide that potently stimulates growth hormone secretion, inhibits cardiac vagal slowing of heart rate, abolishes sinus arrhythmia, and inhibits postprandial gastrointestinal motility. The actions of galanin are mediated through interaction with specific membrane receptors that are members of the 7-transmembrane family of G protein-coupled receptors. GALR2 interacts with the N-terminal residues of the galanin peptide. The primary signaling mechanism for GALR2 is through the phospholipase C/protein kinase C pathway (via Gq), in contrast to GALR1, which communicates its intracellular signal by inhibition of adenylyl cyclase through Gi. However, it has been demonstrated that GALR2 couples efficiently to both the Gq and Gi proteins to simultaneously activate 2 independent signal transduction pathways. [provided by RefSeq, Jul 2008] (NCBI Entrez Gene Database, 8811)
Link: http://www.ncbi.nlm.nih.gov/gene/8811
Set type: interacting protein
Association: protein-protein associations from low-throughput or high-throughput protein-protein interaction data
Measurement: association by data aggregation

Genes (2):
GAL GNAQ
